Organism: Aspergillus nidulans FGSC A4
Source: Gene Ontology annotations
Aspect: biological process
Evidence codes: IBA biological aspect of ancestor; IEA electronic annotation

Genes annotated directly (5):
- ANIA_01003: involved in, IBA; IEA
- mclA: involved in, IEA
- ANIA_05790: involved in, IBA
- ANIA_02999: involved in, IBA; IEA
- acuD: involved in, IEA

GO term: isocitrate metabolic process
The chemical reactions and pathways involving isocitrate, the anion of isocitric acid, 1-hydroxy-1,2,3-propanetricarboxylic acid. Isocitrate is an important intermediate in the TCA cycle and the glycoxylate cycle.
Identifier: GO:0006102
Synonyms: isocitrate metabolism
Parent terms: is a tricarboxylic acid metabolic process; is a secondary alcohol metabolic process
